# Trophoblast cell, Blood, Hydatidiform Mole

Organism: Homo sapiens
Source: CellMarker 2.0
Tissue: Blood
Condition: Hydatidiform Mole

Marker genes (3):
- CDX2 (caudal type homeobox 2): experiment (PMID 32814763)
- HLA-G (major histocompatibility complex, class I, G): experiment (PMID 32814763)
- KRT7 (keratin 7): experiment (PMID 32814763)

Cell Ontology: CL:0000351
Papers: NLRP7 plays a functional role in regulating BMP4 signaling during differentiation of patient-derived trophoblasts. Cell death & disease 2020 (PMID 32814763)
